Organism: Homo sapiens
Source: Orphanet rare diseases and associated genes

Associated genes (1):
- TGFBI (transforming growth factor beta induced): disease-causing germline mutation(s), PMID:22815629

Disease: Granular corneal dystrophy type II
Type II granular corneal dystrophy (GCDII) is a rare form of stromal corneal dystrophy characterized by irregular-shaped well-demarcated granular deposits in the superficial central corneal stroma, and progressive visual impairment.
Identifier: ORPHA:98963
Parent terms: is a Stromal corneal dystrophy
